# testis (part 12 of 12)

Organism: Mus musculus
Source: Alliance of Genome Resources curated wild-type expression
Aspect: anatomical structure

Genes expressed here, continued:
- Exosc5 (exosome component 5): (TS28, RT-PCR) PMID:37940010
- Mir214: (TS28, RT-PCR) PMID:20534588
- Tkt: (TS28, northern) PMID:8969223; (TS28, RT-PCR)
- Pgf: (TS28, RT-PCR) PMID:8903720; (TS28, northern) PMID:8903720
- Pdcd10: (TS27, RT-PCR) PMID:26386873; (TS28, RT-PCR) PMID:26386873
- Crygc: (TS28, knock-in reporter) PMID:24194600
- Cdc25c: (TS28, western) PMID:7601309; (TS28, northern) PMID:7601309; 1 more
- Atp6v0c: (TS28, northern) PMID:11441017
- Cops6: (TS23, RNA in situ)
- Oxr1: (TS28, northern) PMID:11237729; (TS28, RT-PCR) PMID:26668325
- Efcab11: (TS28, knock-in reporter) PMID:24194600
- Rpgr: (TS28, northern) PMID:9677393; (TS28, RT-PCR) PMID:9677393
- Pigq: (TS28, knock-in reporter) PMID:24194600
- Tcf7l2: (TS28, RT-PCR) PMID:11845287; (TS28, northern) PMID:9880534
- Zp3: (TS28, RT-PCR) PMID:18354036
- Uaca: (TS28, northern) PMID:12761289
- Slc7a14: (TS28, RT-PCR) PMID:24670872
- Ptpn2: (TS28, northern) PMID:1731319
- Rbbp5: (TS23, RNA in situ)
- Rps9 (ribosomal protein S9): (TS20, RNA in situ)
- Ythdc2: (TS28, western) PMID:26742488; (TS28, western) PMID:29087293; 1 more
- Lasp1: (TS28, northern) PMID:9511759
- Trim60: (TS28, western) PMID:21909995
- Atp6v1b2 (ATPase, H+ transporting, lysosomal V1 subunit B2): (TS28, RT-PCR) PMID:17971301
- Anp32a: (TS23, RNA in situ)
- Vtcn1: (TS28, RT-PCR) PMID:12920180
- Max: (TS23, RNA in situ)
- Cbx2: (TS28, knock-in reporter) PMID:24194600; (TS28, western) PMID:9571155
- Cacna1b: (TS28, knock-in reporter) PMID:24194600
- Otx1: (TS23, RNA in situ)
- Zfp777 (zinc finger protein 777): (TS23, RNA in situ)
- Cfl1: (TS28, northern) PMID:11809832; (TS28, western) PMID:15649475; 1 more
- Ubr2: (TS28, knock-in reporter) PMID:24194600
- Fgd5: (TS23, RNA in situ)
- Myb: (TS23, RNA in situ)
- Smarca2: (TS23, RNA in situ)
- Sohlh2: (TS25, RT-PCR) PMID:16765102; (TS28, immunohistochemistry) PMID:19014927; 9 more
- Ntf3: (TS27, western) PMID:10491653
- Nrcam: (TS28, knock-in reporter) PMID:24194600
- Gja10: (TS28, northern) PMID:10329667
- Marchf2: (TS28, RT-PCR) PMID:15112104
- Sult2b1: (TS28, RT-PCR) PMID:12639899
- Rfx8: (TS28, knock-in reporter) PMID:24194600
- Nr1i3: (TS23, RNA in situ)
- Uhrf1: (TS23, RNA in situ)
- Csrnp1: (TS28, northern) PMID:17726538
- Apol10b: (TS28, knock-in reporter) PMID:24194600
- Iqgap2: (TS21, RNA in situ); (TS28, knock-in reporter) PMID:24194600
- Nanos2: (TS24, western) PMID:17138666; (TS28, RT-PCR) PMID:28341395; 38 more
- Has1: (TS28, knock-in reporter) PMID:24194600
- Sirt4 (sirtuin 4): (TS28, knock-in reporter) PMID:24194600
- Ptgdr (prostaglandin D receptor): (TS21, immunohistochemistry) PMID:25142465
- Mbp: (TS28, RT-PCR) PMID:17431699; (TS26, western) PMID:7694281
- Slc7a4: (TS26, RT-PCR) PMID:17332066; (TS27, RT-PCR) PMID:17332066; 2 more
- Dbp: (TS23, RNA in situ)
- Mtmr1: (TS28, RT-PCR)
- Spast: (TS28, knock-in reporter) PMID:24194600
- Septin6: (TS28, RT-PCR) PMID:22575789
- Dgcr2: (TS28, knock-in reporter) PMID:24194600; (TS28, RT-PCR) PMID:14614146; 2 more
- Wtap: (TS25, immunohistochemistry) PMID:11001926
- Pold2: (TS28, knock-in reporter) PMID:24194600
- Snai1: (TS23, RNA in situ)
- Slc25a35: (TS28, knock-in reporter) PMID:24194600
- Pcdh9: (TS28, knock-in reporter) PMID:24194600
- Mirc6: (TS28, RT-PCR) PMID:29337408; (TS27, RT-PCR) PMID:29337408; 1 more
- S1pr1: (TS23, RNA in situ); (TS28, northern) PMID:9931453; 1 more
- Spdya: (TS21, RT-PCR) PMID:22844512; (TS21, RT-PCR) PMID:24576537; 8 more
- D11Pas22: (TS28, RT-PCR) PMID:12383505
- Crb1: (TS28, RT-PCR) PMID:14684155
- Scara5: (TS22, RT-PCR) PMID:16245330; (TS20, RT-PCR) PMID:16245330; 8 more
- Aimp1: (TS23, RNA in situ)
- Klf13: (TS23, RNA in situ)
- Zfyve21: (TS28, knock-in reporter) PMID:24194600
- Serpinb12: (TS28, knock-in reporter) PMID:24194600
- Enkur: (TS28, western) PMID:29257953; (TS28, RT-PCR) PMID:29257953
- Nr3c1: (TS23, RNA in situ); (TS28, RT-PCR) PMID:17431699; 2 more
- Atp6v0a2: (TS28, northern) PMID:10702241; (TS28, northern) PMID:10722719; 1 more
- Pudp: (TS28, knock-in reporter) PMID:24194600
- Prpf8: (TS28, RNA in situ) PMID:11275560; (TS28, northern) PMID:11275560
- Aktip: (TS28, northern) PMID:9383278; (TS21, RT-PCR) PMID:20969841; 2 more
- Brpf3: (TS28, knock-in reporter) PMID:26677226; (TS28, RT-PCR) PMID:26677226; 2 more
- Rab3ip: (TS28, RT-PCR) PMID:7655516; (TS23, RNA in situ); 2 more
- Pkd1: (TS28, knock-in reporter) PMID:24194600
- Spink2: (TS28, knock-in reporter) PMID:24194600
- Cnot3: (TS28, western) PMID:21741365
- Cyp1b1: (TS28, RT-PCR) PMID:15752708; (TS28, RT-PCR) PMID:12745259
- Elavl4: (TS28, RT-PCR) PMID:20584986; (TS28, western) PMID:20584986; 1 more
- Fkbp6: (TS28, RT-PCR) PMID:26025256; (TS28, knock-in reporter) PMID:24194600; 1 more
- Akr1d1: (TS28, knock-in reporter) PMID:24194600
- Atp6v1e1: (TS23, RNA in situ) PMID:21267068
- Bbs5: (TS28, knock-in reporter) PMID:24194600
- Ppm1f: (TS28, knock-in reporter); (TS28, RT-PCR)
- Mapk10: (TS28, northern) PMID:8717339; (TS28, northern) PMID:10230788
- Cyp2d22: (TS28, RT-PCR) PMID:12745259
- Snx27: (TS28, knock-in reporter) PMID:24194600
- Serinc3: (TS23, RNA in situ) PMID:21267068
- Rbm22: (TS28, knock-in reporter) PMID:24194600
- Hhip: (TS21, RT-PCR) PMID:15533830; (TS21, RT-PCR) PMID:25224227; 8 more
- Pkn1: (TS28, knock-in reporter) PMID:24194600
- Pvr: (TS23, RT-PCR) PMID:32274496; (TS21, RT-PCR) PMID:32274496; 2 more
- Sfmbt1: (TS28, northern) PMID:10806358
- Jam2: (TS28, RT-PCR) PMID:16914739; (TS28, RT-PCR) PMID:12466854; 1 more
- Ptprv: (TS28, RNase protection) PMID:8951793; (TS27, knock-in reporter) PMID:15042706; 3 more
- Skint8 (selection and upkeep of intraepithelial T cells 8): (TS28, RT-PCR) PMID:18408721
- Mrps5: (TS28, RT-PCR) PMID:32987154
- Akr1cl: (TS23, RNA in situ) PMID:21267068
- Nras (Nras proto-oncogene, GTPase): (TS28, knock-in reporter) PMID:24194600; (TS23, northern) PMID:7632727; 2 more
- Parp8: (TS28, knock-in reporter) PMID:24194600; (TS28, RT-PCR) PMID:18381897
- Mrpl23: (TS21, RNA in situ) PMID:9344651; (TS22, RNA in situ) PMID:9344651; 4 more
- Aopep: (TS28, knock-in reporter) PMID:24194600
- E330034G19Rik: (TS27, RT-PCR) PMID:17567914
- Pappa: (TS28, RT-PCR) PMID:21586553
- Eomes: (TS28, RT-PCR) PMID:34686326; (TS28, knock-in reporter) PMID:24194600
- D11Pas49: (TS28, RT-PCR) PMID:12383505
- Birc6: (TS28, northern) PMID:9628897
- Poln: (TS28, knock-in reporter) PMID:24194600
- Foxl2: (TS23, RNA in situ); (TS23, RT-PCR) PMID:14684984; 23 more
- Ifitm3: (TS23, RT-PCR) PMID:18184919; (TS20, RT-PCR) PMID:18184919; 5 more
- Slc46a1: (TS28, knock-in reporter) PMID:24194600
- Cops3: (TS28, northern) PMID:12972600
- Slc8a3: (TS28, knock-in reporter) PMID:24194600
- Lpar6 (lysophosphatidic acid receptor 6): (TS28, knock-in reporter) PMID:24194600
- Ldhc: (TS28, RT-PCR) PMID:34175335; (TS28, RT-PCR) PMID:17130239; 2 more
- Rab27b: (TS28, knock-in reporter) PMID:24194600
- Cd2bp2: (TS28, RT-PCR) PMID:26082520; (TS28, western) PMID:26082520
- Acadsb: (TS28, RT-PCR) PMID:15939374
- Litaf: (TS28, northern) PMID:15025820; (TS23, RNA in situ)
- E2f3: (TS23, RNA in situ); (TS28, RT-PCR) PMID:24982181
- Tgm3 (transglutaminase 3, E polypeptide): (TS23, RT-PCR) PMID:15740639; (TS21, RNA in situ) PMID:15740639; 8 more
- Mrps18c: (TS28, knock-in reporter) PMID:24194600; (TS28, RT-PCR) PMID:32987154; 1 more
- Gmnn: (TS23, RNA in situ) PMID:21267068; (TS28, northern) PMID:16924111
- Irf9: (TS23, RNA in situ); (TS28, RT-PCR)
- Actn1: (TS28, RT-PCR) PMID:26391954
- Rhbdd2: (TS28, northern) PMID:23386608
- Trim47: (TS21, RNA in situ)
- Prpf6 (pre-mRNA splicing factor 6): (TS28, knock-in reporter) PMID:24194600
- Mrps35: (TS28, RT-PCR) PMID:32987154
- Gmfb: (TS28, northern) PMID:11435704
- Mtfr2: (TS28, western) PMID:20568109; (TS28, RT-PCR) PMID:20568109; 1 more
- Wif1: (TS21, RNA in situ) PMID:24362065
- Rhod: (TS28, RT-PCR)
- Rnu1a1: (TS28, RT-PCR) PMID:29042633
- Rxrb: (TS28, RT-PCR) PMID:15112104; (TS28, RT-PCR) PMID:16024815; 2 more
- Kdm5d: (TS23, RT-PCR) PMID:24105479; (TS28, immunohistochemistry) PMID:20543856; 7 more
- Tead4: (TS28, northern) PMID:8920920
- Mtf2: (TS23, RNA in situ); (TS28, northern) PMID:17266133; 1 more
- Mrpl53: (TS28, RT-PCR) PMID:32987154
- Mbd6: (TS28, knock-in reporter) PMID:24194600
- Gipc1: (TS28, northern) PMID:15527962
- Dap3: (TS28, northern) PMID:11017876
- Nfic: (TS23, RNA in situ); (TS28, northern) PMID:9056636
- Zfp219: (TS28, RT-PCR) PMID:36076959; (TS28, RT-PCR) PMID:20940257; 1 more
- Sox5: (TS28, RT-PCR); (TS28, RT-PCR) PMID:9714725; 2 more
- Gpr6: (TS28, RT-PCR) PMID:14592418; (TS28, RT-PCR); 1 more
- Trpc4: (TS28, western) PMID:17345099
- Prdm8: (TS28, northern) PMID:19616129; (TS28, RT-PCR) PMID:19616129
- BC106175: (TS28, RT-PCR) PMID:12652657
- Tfe3: (TS23, RNA in situ); (TS28, RT-PCR) PMID:12652657
- Hapln1: (TS21, RNA in situ); (TS21, RNA in situ) PMID:19334288; 1 more
- Rras: (TS28, RT-PCR)
- Kifc1: (TS28, RT-PCR) PMID:10775188; (TS28, RT-PCR) PMID:15112104; 1 more
- Igdcc3: (TS21, RNA in situ)
- Gng2: (TS21, RNA in situ)
- Adra2a: (TS28, knock-in reporter) PMID:24194600
- S1pr3: (TS21, RNA in situ); (TS28, northern) PMID:9931453; 1 more
- Mmp15: (TS28, knock-in reporter) PMID:24194600
- Col23a1 (collagen, type XXIII, alpha 1): (TS21, RNA in situ)
- Opn1sw: (TS28, RT-PCR)
- Rnf19a: (TS23, RNA in situ)
- Snx3: (TS28, knock-in reporter) PMID:24194600
- Vim (vimentin): (TS28, western) PMID:24142690
- Slc1a1: (TS28, RT-PCR); (TS28, knock-in reporter) PMID:24194600
- Aasdhppt: (TS28, knock-in reporter) PMID:24194600
- Psma1: (TS23, RNA in situ) PMID:21267068
- Zfp426: (TS23, RNA in situ)
- Celf3: (TS28, northern) PMID:17393433; (TS28, RT-PCR) PMID:17393433
- Ntn4: (TS28, knock-in reporter) PMID:24194600; (TS28, northern) PMID:10940631
- Psca: (TS28, knock-in reporter) PMID:24194600
- Tgif1: (TS28, RT-PCR) PMID:15749073; (TS27, RT-PCR) PMID:15749073; 4 more
- Treml1: (TS28, knock-in reporter) PMID:24194600
- Slc20a2: (TS28, knock-in reporter) PMID:24194600
- Mef2a: (TS28, RT-PCR) PMID:24694307
- Pgap1: (TS28, northern) PMID:19593386
- Gas2l1: (TS28, knock-in reporter) PMID:24194600
- Ctdsp2: (TS23, RNA in situ)
- Ptp4a2: (TS20, RNA in situ)
- Khdrbs2: (TS28, RT-PCR) PMID:18321792
- Rnf168: (TS23, RNA in situ)
- Rfx3: (TS23, RNA in situ)
- Rmp64: (TS23, RNA in situ) PMID:21267068; (TS28, knock-in reporter) PMID:24194600
- F11r: (TS28, RT-PCR) PMID:16914739
- Mrpl24: (TS28, RT-PCR) PMID:32987154; (TS23, RNA in situ); 1 more
- Lamc3: (TS28, immunohistochemistry) PMID:22222602
- Crygs: (TS28, knock-in reporter) PMID:24194600
- Gpc2: (TS28, knock-in reporter) PMID:24194600
- Lamp2: (TS28, RT-PCR) PMID:31059511
- Slc17a6: (TS28, knock-in reporter) PMID:24194600
- Trpm7: (TS28, knock-in reporter) PMID:24194600
- Rbm8a2: (TS28, RT-PCR) PMID:16009965
- Arl5c: (TS28, knock-in reporter) PMID:24194600
- Mrps10: (TS28, RT-PCR) PMID:32987154
- Dennd2c: (TS28, knock-in reporter) PMID:24194600
- Pitpnc1: (TS28, RT-PCR) PMID:12562526
- Mitf: (TS28, RT-PCR) PMID:12652657; (TS28, RT-PCR)
- Tm4sf4: (TS28, knock-in reporter) PMID:24194600
- Tut1: (TS23, RNA in situ)
- Fgd1 (FYVE, RhoGEF and PH domain containing 1): (TS28, northern) PMID:10721717; (TS28, RT-PCR)
- Orai1: (TS28, RT-PCR) PMID:27399837; (TS28, knock-in reporter) PMID:24194600
- Ift54: (TS23, RNA in situ)
- Lypla1 (lysophospholipase 1): (TS28, knock-in reporter) PMID:24194600
- Irf8: (TS23, RNA in situ); (TS28, knock-in reporter) PMID:24194600
- Hnrnpd: (TS28, western) PMID:11103939
- Rgs5 (regulator of G-protein signaling 5): (TS28, RT-PCR); (TS28, knock-in reporter); 1 more
- Sema7a: (TS23, RNA in situ)
- Fmr1nb: (TS21, RNA in situ)
- Tmem86a: (TS23, RNA in situ) PMID:21267068
- Txndc5: (TS28, knock-in reporter) PMID:24194600
- Aldob: (TS28, knock-in reporter) PMID:24194600
- Xlr5c: (TS28, RT-PCR) PMID:8828036
- Dbn1: (TS28, knock-in reporter) PMID:24194600
- Smyd3: (TS28, northern) PMID:16805913
- Asb4: (TS28, northern) PMID:17636018; (TS22, RT-PCR) PMID:20168089; 1 more
- Redic1: (TS28, RT-PCR) PMID:37612290; (TS28, western) PMID:37612290
- Hivep1: (TS23, RNA in situ); (TS27, northern) PMID:10825206
- Igfbp5: (TS28, northern) PMID:7529732
- Ogdh: (TS28, RT-PCR) PMID:16901643
- Exosc3: (TS28, RT-PCR) PMID:37940010
- Zdbf2linc: (TS28, RT-PCR) PMID:23764515
- Syne1: (TS28, RT-PCR) PMID:22826121
- Furin: (TS28, knock-in reporter) PMID:24194600; (TS28, RT-PCR) PMID:18664504
- Snorc: (TS28, knock-in reporter) PMID:24194600
- Coro1b: (TS28, northern) PMID:9778037
- Nono: (TS28, western) PMID:31299635
- Ece2: (TS28, northern) PMID:10811845
- Washc1: (TS28, northern) PMID:11701968; (TS28, western) PMID:23974797
- Ffar2 (free fatty acid receptor 2): (TS28, knock-in reporter) PMID:24194600
- Ackr5: (TS28, northern) PMID:9808778; (TS28, knock-in reporter) PMID:24194600
- Grb2: (TS28, northern) PMID:7689150; (TS28, RT-PCR); 1 more
- Plxnd1: (TS28, northern) PMID:12412018
- Ercc5: (TS28, knock-in reporter) PMID:24194600
- Atosa: (TS23, RNA in situ) PMID:21267068
- Morc4: (TS23, RNA in situ)
- Mrps33 (mitochondrial ribosomal protein S33): (TS28, northern) PMID:10217254; (TS28, RT-PCR) PMID:32987154
- Adamts18: (TS28, knock-in reporter) PMID:24194600
- Il33: (TS28, knock-in reporter) PMID:24194600
- Fn1: (TS20, immunohistochemistry) PMID:9810706; (TS28, RT-PCR) PMID:15546883; 1 more
- Gnai2: (TS23, RNA in situ)
- Msi1: (TS27, RT-PCR) PMID:24671879; (TS27, western) PMID:24671879; 4 more
- Lss: (TS22, RNA in situ) PMID:12466854; (TS28, knock-in reporter) PMID:24194600; 1 more
- Stat3: (TS27, western) PMID:15749075; (TS27, immunohistochemistry) PMID:15749075; 6 more
- Rln1: (TS28, knock-in reporter) PMID:24194600
- Resp18: (TS28, RT-PCR) PMID:21104147
- Abca16: (TS28, RT-PCR) PMID:15170222; (TS28, northern) PMID:15170222
- Ets2: (TS21, RT-PCR) PMID:20962249
- Tspyl2: (TS22, immunohistochemistry) PMID:12619135
- Cdca8: (TS28, northern) PMID:18337066; (TS28, western) PMID:18337066
- Rln3: (TS28, knock-in reporter) PMID:24194600
- Casp8: (TS28, northern) PMID:9837723; (TS28, northern) PMID:9654089
- Il10rb: (TS28, RT-PCR) PMID:12466854; (TS22, RNA in situ) PMID:12466854
- Sox1: (TS28, RNase protection) PMID:8625802; (TS28, RT-PCR)
- Bcl6 (B cell leukemia/lymphoma 6): (TS28, RT-PCR); (TS28, northern) PMID:9642131
- Usp10: (TS28, RT-PCR)
- Sik1: (TS28, RT-PCR) PMID:12466854; (TS28, northern) PMID:7893599; 1 more
- Ttc28: (TS28, northern) PMID:23036704
- Ctf1: (TS23, immunohistochemistry) PMID:8625793
- Anks1: (TS28, knock-in reporter) PMID:24194600
- H13: (TS28, RNA in situ) PMID:16730383; (TS28, northern) PMID:12972007; 1 more
- Per1: (TS23, RNA in situ)
- Hmox1: (TS28, western) PMID:37480265; (TS26, western) PMID:37480265
- Traf3: (TS23, RNA in situ); (TS28, northern) PMID:8660894
- Stox2: (TS21, RNA in situ); (TS21, RNA in situ) PMID:19334288; 1 more
- Slc6a11: (TS28, RT-PCR)
- Slc27a2: (TS28, northern) PMID:9559670; (TS21, RNA in situ) PMID:19334288; 2 more
- Chp1: (TS23, RNA in situ)
- Wdr24: (TS28, knock-in reporter) PMID:24194600
- Slc35d1: (TS28, knock-in reporter) PMID:24194600
- Tnfrsf19: (TS28, northern) PMID:10764796
- Ada: (TS28, RT-PCR)
- Pde1c: (TS28, RT-PCR)
- Cp: (TS28, RT-PCR); (TS28, knock-in reporter) PMID:24194600
- Med16: (TS23, RNA in situ)
- Vps18: (TS28, RT-PCR) PMID:31059511
- Hspb2: (TS28, knock-in reporter) PMID:24194600
- Tnfrsf13c: (TS23, RNA in situ)
- Dzip1: (TS28, RT-PCR) PMID:26391954
- Retsat: (TS28, knock-in reporter) PMID:24194600
- Dtx1: (TS24, RNA in situ); (TS23, RNA in situ); 1 more
- Rhoa: (TS20, RNA in situ)
- Pou2f3: (TS28, knock-in reporter) PMID:24194600; (TS23, RNA in situ)
- Btbd18: (TS28, RT-PCR) PMID:28292424
- Ptpmt1: (TS28, RT-PCR) PMID:15247229; (TS28, RT-PCR) PMID:21986498; 1 more
- Camk4: (TS28, RT-PCR); (TS28, RT-PCR) PMID:16024815
- Cyp26b1: (TS28, RT-PCR) PMID:25725066; (TS28, RT-PCR) PMID:17332066; 26 more
- Ywhae: (TS28, northern) PMID:7750640
- Dcxr: (TS28, knock-in reporter) PMID:24194600
- Ripk3: (TS28, knock-in reporter) PMID:24194600; (TS28, northern) PMID:10490590
- Trip4: (TS23, RNA in situ)
- Gpr176: (TS28, knock-in reporter) PMID:24194600
- Sema6b: (TS28, northern) PMID:9361278
- Csnk2b: (TS23, RNA in situ)
- Sf1 (splicing factor 1): (TS21, RT-PCR) PMID:17671812; (TS21, immunohistochemistry) PMID:41811847; 2 more
- Grin3b: (TS28, knock-in reporter) PMID:24194600
- Fst (follistatin): (TS24, RT-PCR) PMID:21084449; (TS21, RT-PCR) PMID:15533830; 18 more
- Tfeb (transcription factor EB): (TS22, RT-PCR) PMID:31059511; (TS23, RNA in situ); 3 more
- Map3k10: (TS23, RNA in situ)
- Ldlrad1: (TS28, knock-in reporter) PMID:24194600
- Tgfbr1: (TS28, RT-PCR); (TS28, knock-in reporter); 1 more
- Eri3: (TS28, knock-in reporter) PMID:24194600
- S100b: (TS28, RT-PCR) PMID:12466854
- Esyt1: (TS28, RT-PCR) PMID:25486202; (TS28, RT-PCR) PMID:27399837
- Pglyrp3: (TS28, RT-PCR) PMID:15177568
- Syce1l (synaptonemal complex central element protein 1 like): (TS28, knock-in reporter) PMID:24194600
- Vangl2: (TS28, northern) PMID:11431695; (TS23, RNA in situ)
- Tdrd1 (tudor domain containing 1): (TS21, RNA in situ) PMID:14550528; (TS28, RT-PCR) PMID:14550528; 6 more
- Cep83os: (TS21, RT-PCR) PMID:22844512; (TS20, RT-PCR) PMID:22844512
- Abcc12: (TS28, northern) PMID:12801629; (TS28, RT-PCR) PMID:12801629
- Erbb2: (TS20, immunohistochemistry) PMID:10545246; (TS28, RT-PCR); 1 more
- Snap23: (TS28, knock-in reporter) PMID:24194600
- Gk: (TS28, northern) PMID:15845384
- Fbln7: (TS28, knock-in reporter) PMID:24194600
- 1700037C18Rik: (TS28, knock-in reporter) PMID:24194600
- Mafg: (TS23, RNA in situ) PMID:21267068
- Nudt5: (TS28, knock-in reporter) PMID:24194600
- Myorg: (TS28, knock-in reporter) PMID:24194600
- Sco2: (TS28, northern) PMID:20864674
- Grid1: (TS28, RT-PCR)
- Naip6: (TS28, RT-PCR) PMID:11030753
- Spaca7: (TS28, RT-PCR) PMID:34175335
- Foxp3: (TS23, RNA in situ)
- Tmed10: (TS28, knock-in reporter) PMID:24194600
- Ak2 (adenylate kinase 2): (TS28, western) PMID:24587121; (TS28, RT-PCR) PMID:24587121; 1 more
- D16Ertd472e (DNA segment, Chr 16, ERATO Doi 472, expressed): (TS28, RT-PCR) PMID:12466854
- Hmga1b: (TS23, RNA in situ) PMID:21267068
- Usp38: (TS28, knock-in reporter) PMID:24194600
- Adcyap1r1: (TS28, knock-in reporter) PMID:24194600
- Mepe: (TS28, RT-PCR) PMID:12421822
- Rab1a (RAB1A, member RAS oncogene family): (TS28, knock-in reporter) PMID:24194600
- Zfp629: (TS23, RNA in situ)
- Pstpip1: (TS28, northern) PMID:10460589; (TS28, northern) PMID:9265651
- Pla2g2c: (TS28, RT-PCR); (TS28, northern) PMID:10531313
- Rcor1: (TS21, RT-PCR) PMID:25142465
- Zfp185: (TS28, northern) PMID:8828036; (TS28, RT-PCR) PMID:8828036
- Cacna1s: (TS28, knock-in reporter) PMID:24194600
- Aptx: (TS28, knock-in reporter) PMID:24194600
- Actb: (TS28, northern) PMID:12191433; (TS28, northern) PMID:11318609; 1 more
- Ins2: (TS28, RT-PCR)
- Kcnb1: (TS28, knock-in reporter) PMID:24194600
- Sema3f: (TS28, knock-in reporter) PMID:24194600; (TS28, northern) PMID:9875739
- Coasy: (TS28, northern) PMID:11980892
- D11Pas59: (TS28, RT-PCR) PMID:12383505
- Acvr1b: (TS28, northern) PMID:7577669
- Zfp91: (TS23, RNA in situ)
- Adam23: (TS27, RT-PCR) PMID:24589776; (TS28, RT-PCR) PMID:24589776; 1 more
- Slc15a3: (TS28, knock-in reporter) PMID:24194600
- Tbxa2r: (TS28, RT-PCR)
- Atf2: (TS23, RNA in situ); (TS28, knock-in reporter) PMID:24194600
- Rida: (TS28, RT-PCR)
- Sly: (TS28, RT-PCR) PMID:20543856
- Zfp563: (TS23, RNA in situ)
- Mrpl12: (TS28, RT-PCR) PMID:32987154
- Pi4ka: (TS28, knock-in reporter) PMID:24194600
- Ppp6r2: (TS28, knock-in reporter) PMID:24194600
- Ddx47: (TS20, RNA in situ); (TS20, RNA in situ) PMID:19334288
- Rlim: (TS23, RNA in situ); (TS28, northern) PMID:11013082
- Mettl25: (TS23, RNA in situ) PMID:21267068
- Klf4: (TS23, RNA in situ); (TS28, RNase protection) PMID:10330488
- Aebp2: (TS23, RNA in situ)
- Slc22a27 (solute carrier family 22, member 27): (TS28, RT-PCR) PMID:19417012
- Ret: (TS27, RT-PCR) PMID:28341395; (TS27, RNA in situ) PMID:10860579; 3 more
- Scarb2: (TS23, RNA in situ)
- Hmx1: (TS23, RNA in situ)
- Gjb3: (TS25, RT-PCR) PMID:15255617
- Gpx5: (TS28, RT-PCR) PMID:18577359
- Gsdme: (TS28, RT-PCR); (TS28, northern) PMID:8649829
- Esyt2: (TS28, RT-PCR) PMID:25486202; (TS28, RT-PCR) PMID:27399837
- AI467606: (TS28, knock-in reporter) PMID:24194600
- Zfp11: (TS23, RNA in situ)
- Nfatc2: (TS23, RNA in situ)
- Htr5b: (TS28, RT-PCR)
- Dkc1: (TS28, northern) PMID:10903840
- Hspbap1 (Hspb associated protein 1): (TS28, knock-in reporter) PMID:24194600
- Klf10: (TS23, RNA in situ)
- Zfp84: (TS23, RNA in situ)
- G6pd2: (TS28, RT-PCR) PMID:9169132; (TS28, northern) PMID:9169132
- Dag1: (TS28, western) PMID:17456771; (TS28, northern) PMID:9175728; 2 more
- Sesn1 (sestrin 1): (TS28, knock-in reporter) PMID:24194600
- Epas1 (endothelial PAS domain protein 1): (TS28, northern) PMID:9178256; (TS28, northern) PMID:9113979; 2 more
- Gdf3: (TS28, northern) PMID:12787504
- Rad1: (TS28, northern) PMID:9660799; (TS28, knock-in reporter) PMID:24194600
- Exoc6: (TS28, knock-in reporter) PMID:24194600
- Thbd: (TS21, RNA in situ); (TS21, RNA in situ) PMID:19334288; 3 more
- Isx: (TS23, RNA in situ)
- Stx1a: (TS28, knock-in reporter) PMID:24194600
- Bcs1l: (TS28, knock-in reporter) PMID:24194600
- Irx2: (TS23, RNA in situ)
- Zfp395: (TS28, knock-in reporter) PMID:24194600
- Mmp17 (matrix metallopeptidase 17): (TS28, RT-PCR); (TS28, knock-in reporter)
- Flywch1: (TS28, knock-in reporter) PMID:24194600
- Rcc2: (TS28, knock-in reporter) PMID:24194600; (TS23, RNA in situ) PMID:21267068
- Gm17188: (TS28, RT-PCR) PMID:24048575; (TS23, RT-PCR) PMID:24048575; 2 more
- Aspm: (TS28, northern) PMID:12351193; (TS28, RT-PCR) PMID:22154806
- Mfap2: (TS24, RNA in situ) PMID:8262979; (TS20, RNA in situ)
- Nfe2l3: (TS23, RNA in situ)
- Myh10: (TS28, western) PMID:14594953
- Nfx1: (TS23, RNA in situ); (TS28, RT-PCR) PMID:12047746
- Usf2: (TS23, RNA in situ)
- Egln3: (TS28, knock-in reporter) PMID:24194600
- Ly6k: (TS27, RT-PCR) PMID:20920470; (TS26, immunohistochemistry) PMID:20920470; 4 more
- Mrpl51: (TS28, RT-PCR) PMID:32987154; (TS28, knock-in reporter) PMID:24194600
- Zfp697: (TS23, RNA in situ)
- Gja8: (TS28, knock-in reporter) PMID:24194600
- Dmbx1: (TS23, RNA in situ); (TS28, northern) PMID:11744391; 1 more
- Gab1: (TS28, northern) PMID:8906793; (TS28, western) PMID:30154213
- Smarcc1: (TS28, western) PMID:18206867; (TS23, RNA in situ)
- Xdh: (TS28, RT-PCR) PMID:27914912
- Cse1l: (TS28, northern) PMID:11564884; (TS23, RNA in situ)
- Bmp6: (TS20, RT-PCR) PMID:20969841; (TS28, northern) PMID:2734307; 1 more
- Zfhx3: (TS28, RT-PCR) PMID:23300874; (TS23, RNA in situ)
- Sf3b1: (TS28, northern) PMID:11252167
- Dpf2: (TS23, RNA in situ)
- Id3: (TS23, RNA in situ); (TS28, RT-PCR) PMID:8139914
- Tsx: (TS28, northern) PMID:24048575
- Dact3: (TS28, northern) PMID:16881060
- Pdgfra: (TS21, RT-PCR) PMID:32274496; (TS21, RT-PCR) PMID:15533830; 12 more
- Iqub (IQ motif and ubiquitin domain containing): (TS28, knock-in reporter) PMID:24194600
- Mnat1: (TS28, RT-PCR)
- Mad2l1: (TS28, immunohistochemistry) PMID:25824710
- Mir541: (TS28, RT-PCR) PMID:29337408
- Egr3: (TS23, RNA in situ)
- Tshz3: (TS21, RNA in situ) PMID:19334288; (TS21, RNA in situ)
- Fermt2: (TS28, RT-PCR) PMID:16876785
- Gfod2 (glucose-fructose oxidoreductase domain containing 2): (TS28, knock-in reporter) PMID:24194600
- Tfcp2: (TS28, western) PMID:8157699; (TS23, RNA in situ); 1 more
- Nsmce2: (TS28, immunohistochemistry) PMID:26443207
- Adgrg6: (TS28, RT-PCR) PMID:15189448; (TS28, RT-PCR) PMID:21124978
- Tirap: (TS23, RNA in situ)
- Gstm1: (TS21, RT-PCR) PMID:19098141; (TS23, RNA in situ) PMID:21267068
- Gal (galanin and GMAP prepropeptide): (TS28, knock-in reporter) PMID:24194600; (TS28, RT-PCR)
- Mir449b: (TS28, RT-PCR) PMID:24982181
- Zfp871: (TS28, knock-in reporter) PMID:24194600
- Gigyf2: (TS28, knock-in reporter) PMID:24194600; (TS28, northern) PMID:12771153
- Hand1: (TS23, RNA in situ)
- Cdk16: (TS28, northern) PMID:1437147
- Yju2: (TS28, knock-in reporter) PMID:24194600
- Zfp354a: (TS28, RT-PCR)
- Ctsh: (TS23, RNA in situ); (TS28, knock-in reporter) PMID:24194600
- Tnfrsf17: (TS23, RNA in situ)
- Kpna1: (TS28, RT-PCR); (TS28, RT-PCR) PMID:12034493; 1 more
- Kcnip3: (TS28, RT-PCR) PMID:16112838
- Prox2: (TS28, northern) PMID:16470382
- Gnpda1: (TS28, northern) PMID:10964516
- Phactr3: (TS28, northern) PMID:16974080
- Rabac1: (TS28, knock-in reporter) PMID:24194600
- Bltp1: (TS28, knock-in reporter) PMID:24194600
- Cxcl9: (TS28, knock-in reporter) PMID:24194600
- Ifng: (TS28, knock-in reporter) PMID:24194600
- Irx3: (TS20, RT-PCR) PMID:15963769; (TS20, RT-PCR) PMID:21654186; 10 more
- Rimklb (ribosomal modification protein rimK-like family member B): (TS28, knock-in reporter) PMID:24194600
- Slc6a13: (TS28, RT-PCR)
- Ptpn14: (TS28, knock-in reporter) PMID:24194600
- Map4k1: (TS23, RNA in situ); (TS28, northern) PMID:9003777
- Trim27: (TS23, RNA in situ); (TS28, RT-PCR) PMID:22556269
- Strn3: (TS28, knock-in reporter) PMID:24194600
- Tal2: (TS28, northern) PMID:9931488; (TS23, RNA in situ)
- Wars2: (TS28, knock-in reporter) PMID:24194600
- Clca3b: (TS28, RT-PCR) PMID:19210762; (TS23, RNA in situ) PMID:21267068
- Eif4g2: (TS28, northern) PMID:9027506; (TS28, western) PMID:19114715
- Wdr86: (TS22, RNA in situ) PMID:11044607
- Chmp4b: (TS28, western) PMID:25698751
- Hyal4 (hyaluronoglucosaminidase 4): (TS28, RT-PCR) PMID:23086929; (TS28, knock-in reporter) PMID:24194600
- Gm773: (TS28, RT-PCR) PMID:34326397
- Ensa: (TS23, RNA in situ)
- Ptpn4: (TS28, RT-PCR) PMID:19107198
- Prss33: (TS28, RT-PCR) PMID:14583634
- Nr4a2: (TS23, RNA in situ)
- Gtf2a1l: (TS21, RT-PCR) PMID:16412700; (TS23, RT-PCR) PMID:16412700; 8 more
- Nts: (TS23, RNA in situ) PMID:21267068
- Aldh9a1: (TS23, RT-PCR) PMID:33517883; (TS21, RT-PCR) PMID:33517883; 1 more
- Ipo8: (TS28, knock-in reporter) PMID:24194600
- Prom2: (TS28, knock-in reporter) PMID:24194600
- Exo1: (TS21, RNA in situ)
- Fto: (TS23, RT-PCR) PMID:20969841; (TS20, RT-PCR) PMID:20969841; 2 more
- Slc1a3: (TS28, knock-in reporter) PMID:24194600
- Deup1: (TS28, knock-in reporter) PMID:24194600
- Camkk2: (TS23, RNA in situ) PMID:21267068
- Gzf1: (TS23, RNA in situ); (TS28, northern) PMID:14522971
- AU021092: (TS28, knock-in reporter) PMID:24194600
- Rtn2: (TS28, northern) PMID:9530622
- Gpm6b: (TS20, RT-PCR) PMID:16844427
- Hspa2 (heat shock protein family A (Hsp70) member 2): (TS23, RNA in situ) PMID:21267068; (TS28, RT-PCR) PMID:17130239; 1 more
- Wnt16 (WNT family member 16): (TS23, RNA in situ)
- Zfyve9: (TS23, RNA in situ)
- Gtsf1: (TS22, RT-PCR) PMID:18706558; (TS21, RT-PCR) PMID:17919994; 12 more
- Atad2 (ATPase family, AAA domain containing 2): (TS28, RT-PCR) PMID:20581866; (TS28, western) PMID:20581866
- Arnt2: (TS23, RNA in situ)
- Carm1: (TS20, RT-PCR) PMID:29659998; (TS28, western) PMID:29659998; 4 more
- S100a11: (TS21, RNA in situ) PMID:10497345; (TS22, RNA in situ) PMID:10497345; 6 more
- Ndufa7: (TS28, RT-PCR) PMID:15112104
- Rnf180: (TS28, northern) PMID:18363970; (TS23, RNA in situ)
- Marveld2: (TS28, knock-in reporter) PMID:24194600
- Fkbp7: (TS28, northern) PMID:9806833
- Ccdc80: (TS28, RT-PCR) PMID:21072209
- Cftr: (TS28, RT-PCR)
- Pik3ip1: (TS28, northern) PMID:17475214
- Lama4: (TS21, RNA in situ)

Further genes annotated to more specific terms (198):
4930434J08Rik, 4931439C15Rik, 9230110F11Rik, A130040M12Rik, Abl2, Actc1, Agt, Akap3, Ap1b1, Arl13b, Armcx3, Atf7ip, Atp1a1, Atp1b2, Atp8b2, B3galt5, Bap1, Bcan, Bnc1, Boll, Cd48, Cdk5rap3, Celf1, Cenpa, Cenpc1,
Cep55, Chchd2, Cln3, Col8a2, Crhr1, Csrp2, Ctnna1, Ctnna2, Ctu2, D10Bwg1070e, Ddb1, Ddx25, Ddx6, Dpt, Edc4, Egfl7, Ehbp1l1, Ehmt2, Eif2b1, Elf5, Emcn, Epcam, Esrp1, Exoc3l2, Fam50b,
Fbln1, Fbxo32, Gapvd1, Glyr1, Gnaq, Gnas, Golga2, Grm7, Grn, Gsta2, Gsta5, Gucy1a1, Hao2, Hax1, Hephl1, Hpgd, Hs6st1, Hspa9, Htatsf1, Htr4, Immt, Inha, Ipo11, Itih2, Itm2c,
Iws1, Kcnk4, Kcnu1, Khsrp, Kif11, Klk1b24, Krt14, Leo1, Letm1, Lgals4, Lgals7, Lgr5, Lpin2, Mapk13, Mast4, Mei4, Meikin, Mif, Mkx, Msn, Mthfr, Myo18a, N4bp2, Naca, Ndrg2,
Nipsnap1, Nrk, Nup88, P2rx3, Pam16, Parm1, Parp1, Pcdh1, Pde2a, Pdzd4, Pebp1, Pgk1, Phf13, Pkd2, Plekha1, Plekha5, Pnck, Pnpla7, Poll, Ppp1r1a, Ppt1, Prmt1, Prss35, Psat1, Psmb3,
Psmb6, Ptger4, Ptov1, Ptpn13, Ptprc, Rbm17, Rgs11, Rnf138, Rnf34, Rpa2, Rpp30, Rps27l, Rtel1, Sec61g, Selenop, Slc16a4, Slc17a5, Slc31a1, Slc35b1, Slirp, Smg1, Smim19, Snrpb, Sod3, Spatc1,
Spocd1, Spock2, Sppl3, Ss18, Ssbp4, Stk11, Suds3, Sun1, Syce2, Sycp2, Tbrg4, Tcl1, Tdg, Tdrd7, Tdrd9, Terf1, Tet3, Tex12, Tex14, Tgfbr2, Thbs2, Tial1, Tnfaip2, Tpd52, Tpm1,
Tpm3, Trank1, Trp53bp1, Ttc39c, Ttc8, Ttr, Tubb4b, Tubg1, Tubg2, Txnl1, Usp19, Usp48, Vcp, Vegfd, Vldlr, Vps29, Vsnl1, Wrn, Xcr1, Xrn1, Yars2, Ykt6, Znhit2

Identifier: EMAPA:17972
Parent terms: is a gonad; is a organ; is a male reproductive gland or organ; part of male reproductive system
Child terms with annotated genes: mediastinum testis (3); rete testis (27); seminiferous cord (806); interstitium of the testis (307); tunica albuginea of testis (18); primary sex cord (928); developing vasculature of testis (56); vasculature of testis (26); seminiferous tubule (775); testis cortical region (7); testis medullary region (6); testis mesenchyme (48); testis epithelium (83)
